Gene set: olfactory learning (GO:0008355)
Species: Caenorhabditis elegans
Database: WormEnrichr library GO Biological Process GeneRIF Predicted zscore
Set type: genes predicted for the term from their co-expression with genes already linked to it

Genes (200):
abts-3, acy-1, acy-2, aex-3, aex-6, amt-3, arrd-17, arrd-6, avr-14, B0563.6, bam-2, bug-1, C06E7.2, C26D10.6, C29H12.6, C34B4.3, cab-1, cah-2, cah-6, cal-4, ccb-1, cdka-1, cest-19, cha-1, che-12,
cho-1, ckk-1, ckr-2, clh-2, clip-1, cmk-1, cpna-5, dgk-1, dgk-5, DH11.5, dlk-1, dmsr-7, dop-2, dop-3, dop-5, dyc-1, dyn-1, egl-19, egl-2, egl-8, exp-2, F10E7.9, F14B6.2, F19C6.3, F21D12.3,
F28E10.1, F32B5.7, F54E4.3, F54G2.1, feh-1, flp-27, fmil-1, frm-3, frm-8, gar-1, gar-2, gar-3, gbb-1, gbb-2, glc-3, glr-5, gpa-7, gpcp-1, gsa-1, H01G02.3, H10D18.5, H10E21.5, hif-1, hlh-30, hot-1,
ida-1, ilcr-1, ins-1, inx-1, jip-1, jnk-1, jph-1, K05F1.6, kcnl-1, kin-1, kin-2, kin-29, klu-1, lec-3, lgc-38, lgc-39, lgc-46, lim-9, lron-14, M117.1, madd-4, marc-5, mec-1, mec-2, mec-9,
mfsd-6, mpz-1, nca-2, ncx-4, nep-11, nep-21, nep-26, nhr-1, nhr-40, nlp-8, npr-18, npr-2, nrsn-1, nrx-1, nssp-60, nssp-70, pde-1, pde-4, pdf-1, pdfr-1, pghm-1, pitp-1, pkc-1, plc-1, pll-1,
pqn-18, prhg-1, ptb-1, ptl-1, qui-1, rab-3, rab-37, rbf-1, rga-6, rgs-6, rhgf-1, rpy-1, sad-1, saeg-1, seb-3, sem-4, shk-1, shl-1, sipa-1, slo-1, snf-11, sng-1, snt-1, snt-3, snt-4,
sol-1, spv-1, sto-2, sto-6, sue-1, svop-1, syd-1, T06F4.1, T06G6.3, T12A7.2, T13H5.1, T28D6.4, T28D6.5, tag-180, tax-6, tbc-16, tmem-132, tom-1, tpa-1, tpan-1, trk-1, twk-17, twk-43, tyra-3, ubc-17,
unc-1, unc-10, unc-103, unc-104, unc-13, unc-14, unc-17, unc-18, unc-2, unc-36, unc-41, unc-43, unc-47, unc-58, unc-7, unc-77, unc-79, unc-80, unc-9, W05H12.1, Y106G6G.2, Y54G2A.26, Y73F8A.5, ZC581.9, ZK265.7
